Relations of Homo sapiens DLL3 in MSigDB transcription factor motif sets, through Pathway Commons

DLL3 has its expression controlled by ETS2; HMGA1; LEF1; MAZ; MYOD1; NHLH1; POU2F1; REPIN1; SP1; TCF3; TFAP4.